# NME2 (NME/NM23 nucleoside diphosphate kinase 2)

Organism: Homo sapiens
Source: ChEA3, GTEx co-expression library
Content: the 300 genes whose expression follows the factor's most closely across GTEx samples

Co-expressed genes (300):
RPL27 RPL36A RPL35 RPL39 EEF1B2 RPL41 RPS10 EIF3I RPS7 RPL29 RPLP0 RPL12 RPS13 SNHG29 RPL36 RPS2 RPL14 RPL26 RPS5 RPS16 RPL23 RPS15A RPS21 RPL18A BTF3
RPS29 RPL6 RPL27A RPS12 SNRPD2 RPSA CDK4 RPS14 RPL35A RPL10A RPL23A RPS19 EIF3D RPL32 RPS24 IMPDH2 APEX1 RPL17 PHB2 RPS28 FBL RPL8 SNRPE RPS23 NPM3
RPS18 RPL7A RPL11 RPS3A RPL7 APRT RACK1 GDI2 RPL19 NHP2 RPL30 EIF3M PUM3 PPP1R14B RPS15 RARS1 FAU RPL22L1 RPL22 EIF5A PDCD2 RPL34 RPL21 GAS5 RPS9
RPL38 RPS25 GAR1 EIF3F NOPCHAP1 OSTC SERBP1 RPL37A NOB1 RPLP1 RPLP2 RPL24 SSRP1 RPS17 RPS27A PES1 PBDC1 RAB13 RPL31 ITPA RPS3 RPL9 GNL3 HNRNPAB RPL18
SF3B6 TMED2 TRAF7 EIF4A1 TMED9 EIF3E TP53 EEF1G SF3B3 EMG1 RPL37 SNRPF PA2G4 PRRC1 UMPS RPS20 RBIS UXT SRP72 EIF2S3 SEC11A SIK3 MAGOHB NPM1 PSMB4
SNRPB SF3B5 EIF3H PTBP1 NR2C2AP CCT6A TRAF3IP2 SLC25A6 SLC25A43 SNRPD3 GRWD1 PPIB PSMB1 MVB12A STT3A RPL28 EBPL FAM86C2P UTP14A METTL1 RPS6 SEC61G EIF2S2 PMM2 TMX1
LTBR P4HB TNRC6C EIF2A SEC61A2 PHETA2 SLC30A5 EIF2D SSR1 G3BP1 TMEM147 TOMM5 MRPL3 VANGL1 NIFK SNRPG FAM86C1P WDR46 PWP1 CCT4 SEC61B SYNCRIP MTAP DKC1 HNRNPF
SSR2 EIF6 QARS CKS1B SSBP1 DTYMK SET ANP32B RNH1 PPIA STOML2 KDELR1 SND1 TOMM22 SRM COPZ1 RPL10 ZFAS1 ALG3 DNAJC18 SLC35F2 UBE2Z EIF3B RPS11 AGAP2-AS1
TM9SF1 SNHG8 SEC13 DDOST MRPL11 FAM86EP SLC39A1 TNRC6B SLC12A9-AS1 SNHG25 TMEM170B LRRC59 TUBA1C PDS5A TDRKH PSMD9 DCTD RPL5 TTBK2 DPAGT1 VPS25 MRTO4 TECPR2 EEF1D SEC31A
SUMF2 ANXA2 POLR2L PDIA6 SHMT2 CSRNP2 TTC27 CDS2 RPL36AL APEX2 POLD2 HAUS1 AK2 TFG WDR48 ALKBH2 CCT8 SURF4 FTSJ1 NSA2 JAGN1 TMEM258 SEC61A1 SCFD2 NDC1
PSME3 SYNJ1 RSL1D1 HNRNPD POLR1E WDR4 DHX15 MYDGF GORASP2 MIR9-3HG RBM3 KTN1-AS1 COPB2 TMA16 SLC1A5 GART NIP7 URM1 MAGOH ABCE1 PHB1 LSM8 COPB1 ASIC3 RABGGTB
RPS26 YIPF5 ARHGEF11 MPP2 RPL4 KDELR2 SNRPD1 LTV1 UCK2 PAFAH1B1 WDR36 EIF2B1 LSM7 DCAF13 NOL8 PTMA SSR3 SCNN1D TRIP6 SEC31B PTPN4 IRAK1 RPL7L1 LSM2 ARHGAP26
